Organism: Caenorhabditis elegans
Source: WormEnrichr library GO Biological Process 2018
Set type: genes annotated to a Gene Ontology biological process

Genes (19):
- mes-1 (Protein mes-1)
- bar-1 (Beta-catenin/armadillo-related protein 1)
- ced-1 (Cell death abnormality protein 1)
- ced-5 (Dedicator of cytokinesis protein 1)
- dsh-2 (DiSHevelled related)
- wrm-1 (Armadillo repeat-containing protein wrm-1)
- hmp-2 (Armadillo/beta-catenin-like repeat protein;Beta-catenin-like protein hmp-2)
- egl-20 (Protein Wnt)
- ced-7 (ABC transporter ced-7;ABC transporter domain-containing protein)
- ced-12 (Cell death abnormality protein 12)
- mom-2 (Protein mom-2)
- ced-6 (Cell death protein 6)
- ced-10 (Ras-related protein ced-10)
- mig-14 (Protein wntless homolog)
- gsk-3 (Glycogen synthase kinase-3)
- mig-5 (Segment polarity protein dishevelled homolog mig-5)
- mom-5 (Protein mom-5)
- src-1 (Tyrosine protein-kinase src-1)
- mom-1 (Protein-serine O-palmitoleoyltransferase porcupine)

Set: left/right pattern formation (GO:0060972)
